PFOCR Pathways 2023
Organism: Homo sapiens
Source: Enrichr
Each entry lists genes read from a pathway figure of a published paper.

## PMC7191095 F3
Genes: MAP2K4, YTHDF2, SOCS2, CDH2, CDH1, METTL3, EGFR, CAPS

## PMC7297132 F1
Genes: IL6, MMP1, LRP1, HMGB1, IGF1, GFAP, NGF, MMP1A

## PMC7583966 F3
Genes: IL22, IL20, ABCA1, STAT1, IL22B, JAK1, JAK2

## PMC7325493 F1
Genes: LRP6, LRP5, PTEN, RAC1, EGFR

## PMC6966515 F2
Genes: APC, MAK, FADD, MTOR, CDC20, CDC42

## PMC6704447 F11
Genes: TGFB1, SMAD3, SRC, SMAD4, TAFAZZIN, NOX1, EGFR

## PMC7390515 F2
Genes: SMAD3, SMAD2, SMAD4, SMAD7, TGFBR2

## PMC7828503 F3
Genes: TF, APC, TRF, FYN, GRB2, C2

## PMC7602422 F1
Genes: SYK, ARNT, CYP1A2, FOS, AHR, CYP1B1, NFATC1

## PMC4254673 F8
Genes: BAD, BAX, PPY, PTEN, MTOR, BID

## PMC7565022 F1
Genes: SHH, BOC, SMO, GAS1, SUFU, GLI2, GLI1, GLI3

## PMC7251178 F2
Genes: SMAD3, MYD88, SMAD2, SMAD4, NLRP3, IL18

## PMC7696687 F1
Genes: NMNAT2, NAMPT, NMNAT1, CD38, NMNAT3

## PMC7349363 F1
Genes: ADAM17, HEY1, FURIN, ADAM10, HES1, DLL4

## PMC7140616 F1
Genes: GSK3B, APC, WIF1, CDH1, FAT1

## PMC6120695 F2
Genes: CXCL8, MAK, CXCL2, CXCL1, KRAS, CXCL5

## PMC2798710 F1
Genes: NOTCH1, STAT3, TSC2, TSC1, MTOR

## PMC8006014 F2
Genes: INSR, BAD, PDE3B, PTEN, GRB2, FOXO1

## PMC6450419 F4
Genes: PRKN, NUFIP1, PINK1, HERC2, NCOA4, SQSTM1, OPTN

## PMC7767850 F4
Genes: CD86, CD4, APC, IFNG, CD80, CD28, B2M

## PMC7363821 F1
Genes: PLTP, PPARA, HMGCS2, APOA2, UCP1, ME1

## PMC7786191 F2
Genes: XBP1, CLPP, ATF6, EIF2A, ATF5

## PMC7545020 F2
Genes: STAT1, STAT2, IRF9, TYK2, JAK1

## PMC7325873 F2
Genes: MAVS, STAT1, FURIN, STAT2, TLR4, TLR3

## PMC5378352 F6
Genes: FLT1, RARB, KDR, BCL2, RARA

## PMC6998390 F8
Genes: TGFB1, SMAD3, BACE2, SMAD2, TNF

## PMC7697007 F7
Genes: RNF168, USP7, TRIP12, ATM, BRCA1, PPL, RNF8

## PMC6991658 F9
Genes: MELK, CDH2, CDH1, E2F1, CDK2, ATM

## PMC7954711 F1
Genes: PNP, PC, PDXK, PCX, PDX1, PNP2, PDXP

## PMC4315049 F2
Genes: FABP4, MAG, IRS1, AQP7, PDE3B, GC

## PMC7494909 F5
Genes: LATS2, LATS1, CDH2, MST1, NF2

## PMC7920467 F1
Genes: CERS4, CERS5, CERS6, CERS1, CERS3

## PMC7373735 F1
Genes: GPX4, LOX, NCOA4, LPCAT3, CP, ADA, STEAP3

## PMC7882619 F2
Genes: MAK, BAX, VCAM1, MTOR, ICAM1

## PMC7697917 F8
Genes: NTRK2, RELA, HDAC2, STAT3, BDNF, SRF, FOS, AHR

## PMC7281640 F2
Genes: BAP1, GNA11, EIF1AX, GNAQ, SF3B1

## PMC7108731 F1
Genes: PDP2, PDPR, PDHA2, PDHX, DLAT, DLD, PDK1, PDK2

## PMC6641538 F2
Genes: ABCB10, FECH, ABCB7, GLRX5, FXN

## PMC108819 F8
Genes: MEF2D, EGF, ATF1, GRB2, ATF1-PS

## PMC1133850 F10
Genes: EGR1, ATF1, SRF, ELK1, ATF1-PS

